Organism: Homo sapiens
Source: ChEA3 tissue library, prostate
Content: genes co-expressed with the factor in samples of this tissue

Co-expressed genes (300):
AQR, POLR3B, ZBTB33, KLHL11, RBM12, ZNF184, ZNF28, BRCC3, CHM, JADE3, TXLNG, TOMM70, BLTP3B, RBAK, INTS2, NEK4, CRNKL1, UBE4A, USP9X, REST, ZNF134, ZNF398, AHCTF1, NKRF, FRS2,
SYNJ1, ZNF92, RPAP3, ZNF280C, WDR36, ZNF148, MED14, MED1, CCNT1, RLIM, ANKRD17, LARP4, WDR44, ZNF256, ZBTB11, UTP15, DCUN1D1, ZNF845, SMARCAD1, SELENOI, CNOT1, PAK2, ANKEF1, KLHL8, SEC24B,
BMS1, ZNF17, MIER3, YES1, SOCS4, G3BP2, WDR43, GSK3B, RBM27, ANKIB1, PANK3, RAPGEF6, NSF, FBXW11, PPP6R3, IPO7, UTP20, ZNF823, ZNF800, MFAP1, ZHX1, ZNF107, PIK3C2A, MAK16, CUL4B,
MID2, ASCC3, NUP50, FNIP1, SEC24A, PRRG1, DNAJA1, APPL1, UTP3, CAPRIN1, TRMT5, XPO4, HEATR1, NECAP1, ZNF304, API5, FKTN, SBNO1, CTDSPL2, CLOCK, MAPK1IP1L, ABHD5, DIP2B, POLR2B, MED13,
TBK1, PRKAA1, SUZ12, NUP153, ZNF138, VCPIP1, ZNF449, APC, VPS37A, GRPEL2, AGGF1, ZNF12, KIAA1143, RMND5A, POLR3F, LIN54, MRPS30, LMBRD2, ZNF510, ZNF805, ZBTB1, SMC1A, FAM199X, HNRNPH2, ZNF81,
ZNF658, ZNF286A, KLHL15, FANCM, SENP1, XRN2, ZNF146, UBXN2B, ZNF252P, ARPP19, ZNF468, POLA1, ZNF518B, UBE3A, SRPK1, ZNF420, PHF6, CUL5, UBR5, G3BP1, CKAP5, ZBTB6, NXT2, KIFBP, KIF21A,
SPTY2D1, BPNT2, MOCS2, CHIC1, ZNF749, SLAIN2, GTF2A1, GZF1, RANBP6, ERCC6, PRKCI, EIF2S1, HTATSF1, FYTTD1, VAMP7, FAF2, OPA1, C5orf24, OLA1, AMMECR1, ANAPC1, EIF2S3, PARP4, CSNK2A1, RPS6KB1,
PUS7, PURB, CLINT1, PRRC1, RAD21, ADNP2, RC3H2, INTS13, LYSMD3, USP37, LSM12P1, ZNF260, EIF1AX, AC008522.1, CBLL1, WRN, MFAP3, ZNF441, PAPOLA, CDC27, TYW1, ZNF443, RINT1, CDC40, OSBPL11,
NIPA1, SRFBP1, USO1, CCDC47, PARG, PSMD6, SIX4, USP38, SMC5, TOP2B, NAA25, CSTF3, DDX10, ATP7A, NBN, SPAG1, PRR14L, FXR1, RP2, RAD18, HBS1L, KIF2A, ATF1, UBQLN1, ARCN1,
PPAT, ACTR8, THUMPD3, DGKE, ZNF182, LEO1, BDP1, STYX, DHX29, GPHN, TAF9B, BAG4, ECD, PLAA, DDX3X, JPH1, PPID, PGGT1B, NUP98, MTERF1, ZBTB14, TEX2, CARNMT1, KPNA4, TJP1,
PALB2, DCAF13, C21orf91, RRM2B, BCOR, PSPC1, LTV1, CUL3, TP53RK, ZNF175, KDM1B, ZFP62, ARK2N, PSMD12, SLC30A6, TGS1, PET117, TAF2, CEP97, CSNK1G3, INTS8, DNAJC13, RNF111, GTF2H1, DCAF1,
ZKSCAN2, TMEM33, NFYA, ZBTB21, GTPBP10, ABCB7, ZC2HC1A, ZBTB39, PDCD6IP, NUFIP2, KPNA1, ERI2, PUM3, SPAST, TRMT10C, EIF5, GTF2E1, WASL, PTER, PBRM1, ATG4A, BCCIP, TOPBP1, GDI2, ZFP91

Transcription factor: ZNF41 (zinc finger protein 41)
